L-glutamine import across plasma membrane (GO:1903803)
Mus musculus, miEAA, GO Annotations indirect mature

microRNAs (5):
mmu-miR-26a-5p, mmu-miR-181a-5p, mmu-miR-7b-5p, mmu-miR-425-5p, mmu-miR-15a-5p
